uremia
Danio rerio, Alliance of Genome Resources disease annotations

A clinical syndrome associated with the retention of renal waste products or uremic toxins in the blood. It is usually the result of RENAL INSUFFICIENCY. Most uremic toxins are end products of protein or nitrogen CATABOLISM, such as UREA or CREATININE. Severe uremia can lead to multiple organ dysfunctions with a constellation of symptoms.

Identifier: DOID:4676
Synonyms: uremia of renal origin; uremias
Parent terms: is a kidney failure
Child terms with annotated genes: hemolytic-uremic syndrome (33)
Evidence codes: IEA electronic annotation

Associated genes (18):
- agla (amylo-alpha-1,6-glucosidase and 4-alpha-glucanotransferase a): implicated via orthology, IEA based on Agl (Rno)
- aglb (amylo-alpha-1,6-glucosidase and 4-alpha-glucanotransferase b): implicated via orthology, IEA based on Agl (Rno)
- angpt2a (angiopoietin 2a): marker via orthology, IEA based on Angpt2 (Rno)
- anks6 (ankyrin repeat and sterile alpha motif domain containing 6): implicated via orthology, IEA based on Anks6 (Rno)
- comta (catechol-O-methyltransferase a): implicated via orthology, IEA based on COMT (Hsa)
- comtb (catechol-O-methyltransferase b): implicated via orthology, IEA based on COMT (Hsa)
- edn1 (endothelin 1): marker via orthology, IEA based on Edn1 (Rno)
- fgf23 (fibroblast growth factor 23): marker via orthology, IEA based on Fgf23 (Rno)
- hnrnpd (heterogeneous nuclear ribonucleoprotein D): implicated via orthology, IEA based on Hnrnpd (Rno)
- mstna (myostatin a): marker via orthology, IEA based on Mstn (Rno)
- mstnb (myostatin b): marker via orthology, IEA based on Mstn (Rno)
- nos2a (nitric oxide synthase 2a, inducible): marker via orthology, IEA based on Nos2 (Rno)
- nos2b (nitric oxide synthase 2b, inducible): marker via orthology, IEA based on Nos2 (Rno)
- pth1a (parathyroid hormone 1a): marker via orthology, IEA based on Pth (Rno)
- pth1b (parathyroid hormone 1b): marker via orthology, IEA based on Pth (Rno)
- ptk2aa (protein tyrosine kinase 2aa): marker via orthology, IEA based on Ptk2 (Rno)
- ptk2ab (protein tyrosine kinase 2ab): marker via orthology, IEA based on Ptk2 (Rno)
- th (tyrosine hydroxylase): marker via orthology, IEA based on Th (Rno)

Further genes annotated to more specific terms (33):
il1fma thbd c3a.2 hbl1 cfhl1 cd36 pla2g7 f2 mbl2 cfhl5 c1galt1c1 c3a.6 adamts13 c3b.1 il1rl1 c3a.4 c3a.1 hbl4 im:7151449 cfbl cfhl2 c3a.3 bfb c3b.2 ccl35.2
hbl2 cfh hp ccl38.6 cfi plat cfb ccl38.1
